Organism: Homo sapiens
Source: TFLink, small- and large-scale evidence

Targets (3533):
SLC71A1, LZIC, DMAP1, RRAS2, ADSS1, TRIM39, LRRFIP2, SLC25A15, HIF1AN, EFHD2, NEMP1, GORASP2, GNB1, COXFA4, PSMG4, RPL27A, FNBP4, TMEM150A, DNLZ, STMP1, JKAMP, TRIR, ENTPD8, EFNA1, TGFBI,
OSMR, MMRN2, LAG3, EZH2, CHAC2, LEPROT, PLAA, SLC20A1, DNASE1L2, ARPC5, NAA38, C5orf15, KGD4, PGAM5, PSMD5, GMPPA, C9orf85, RNF115, TTC32, CREB1, COX7B, TRIM37, RUFY2, PCBP2, CCDC169,
SLC33A2, KLHL35, RERE, IBA57, LPIN1, PIM2, DZANK1, RAD51C, PLAC8, CASD1, EFCAB7, FBXL17, SRSF4, NT5E, ITIH4, PLCD3, CRELD1, ANKRD50, KATNAL1, NOLC1, EFNB1, ZNF646, RPL17-C18orf32, ARIH2, ETFRF1,
ZBTB40, LMO7DN, PPP6C, SPTBN1, NCKIPSD, CFD, YAP1, NAXE, CTSC, TMCO1, POLR3C, PHF19, ALG10B, ATP6V1E1, MLXIP, ORMDL2, ID1, FERRY3, RBM4, POM121, TMBIM6, INTS12, FAM174C, DNAJC21, PPARGC1B,
STAM2, ERVK3-1, CAMTA2, SLC25A1, DUT, SRP72, YIF1B, CLDN23, HDGF, AURKA, MRPL53, TAPT1, ZNF383, GADD45GIP1, SSRP1, CTNNAL1, BIN1, ATAD3A, PRDX1, RPS7, FAM199X, DNAAF10, PTDSS2, DOP1A, HSPA9,
ATF7, KLHL42, TPPP, DENND4B, SREBF2, DTD1, TYMP, SLC67A1, LEPR, IMPDH2, FRS3, PSME4, DCAF6, WFIKKN1, MAPK1IP1L, SNX8, SH3RF3, MNX1, PDHX, CHD8, STK24, MTSS2, NIT2, PSMD1, XPC,
KCTD11, NOP14, SECTM1, ZNF511-PRAP1, SSX2IP, FBXO36, SAMM50, RRM2, ANTKMT, GBF1, LIN54, DNAJB2, MATK, CLCN7, ALG10, SBNO2, STK36, GGA3, CENPU, TSNAX, GLUL, ZNF782, PDS5A, TMEM14B, TUT1,
TM2D3, NT5DC3, SAXO5, ZNF770, RAPGEF3, EIF2D, TREX1, ATMIN, MTG1, CWF19L1, PRR25, SPHK2, CBFA2T3, NFKBID, POLR1B, TMEM60, CDK12, ZCCHC4, FANK1, BCL2L12, ADGRL1, SH3BGRL3, ITPRIPL2, COMMD5, CCDC138,
RFX5, CLHC1, LRRK1, PPM1H, THAP3, TBL3, SHISA5, EP400, TRIP11, SEC14L2, EWSR1, CRELD2, IL5, ZBED6, TAF3, CTXN1, ATP7A, KLHL12, TUBB, CARD9, SORT1, SURF2, LRRC59, UCK1, MOGS,
LBHD1, TXNRD2, SNAI1, POGZ, TGOLN2, CDIP1, XRCC6, RRP8, RAB11FIP2, MAP1LC3B, HDHD5, STIM2, ADRM1, TFDP1, PDCD2L, ABHD17B, PRKAB2, PCGF2, USP3, NRP2, THAP9, DTD2, COG5, SCN4B, TENT4B,
USP12, PRTG, HACD2, ATXN2L, TVP23B, SOS1, YIPF1, PODNL1, ATR, DEK, RPL18, PWWP2B, LYSET, ELOVL6, CNNM4, EIF2B4, DDX46, DEPDC7, FLOT2, AXL, LDAH, CUL5, TLCD2, TZMP1, CSRNP2,
LRIG3, VPS51, MARCHF10, VPS54, COG8, TMEM214, PCSK7, STK35, KMT5A, LRRC49, NSL1, C1QL4, MAZ, AKAP3, ABCC3, PRKCH, RECQL4, MCRIP2, SYPL1, PLPP5, SELENOW, PRR4, C19orf38, FIZ1, TNR,
SNRPG, MXI1, SMARCD3, DUSP5, ASXL1, BAIAP3, H2AJ, SIL1, EPS15, SMYD5, ARHGAP12, CCT4, ZFP91-CNTF, MARVELD2, GATC, PWWP2A, TEFM, TMEM132B, ZNF510, DYRK2, DHRS3, LIMD1, PAFAH1B2, STARD4, PTBP1,
GMCL1, SIRAL2, KIAA0753, TMEM132A, PRSS21, IRF9, TMEM116, SPOUT1, C7orf25, IST1, JMJD8, COMT, IAH1, ADAMTS10, CCDC83, CABYR, ILKAP, CLASP1, PLD6, TMEM184C, GGACT, RPS15A, PIAS3, WDR62, UPF2,
GIPC3, MSLNL, ABCF3, USP21, CEP295, EVI5, PGD, TAMM41, PNRC1, HAUS2, DNAJC13, ALAD, RFXANK, SNF8, PRDM15, CYP1A1, TOM1, BICRA, GPCPD1, PIDD1, CIAO2B, FAM219B, RPLP1, ADNP, UBR7,
STAT3, USP36, PRMT1, CCDC97, FADS2, NFAT5, ITGA2, DENND1A, CES2, AGGF1, CCNC, LRRC47, TAB1, SNX12, PSMC3IP, CT62, ASB6, KAT2A, COA3, MBNL1, ATN1, CRTC2, DRC4, WAC, SLC1A3,
NAGPA, OPHN1, SUN1, ANKRD36B, H3C1, ZNF593, CAVIN3, KBTBD2, ABCB6, ALKBH5, AHRR, USP15, NPL, CAPZA2, PSMG3, TMEM266, ATG101, ZSCAN31, TSR1, CYB561D1, TMCO4, PAK6, ZNF48, RPS20, USP46,
IGF2BP3, CSNK1G2, COMMD4, GMPPB, NXF1, RB1CC1, ZNF7, DECR2, FKBP7, PHF1, RNF11, IMP3, H2AC4, ZNF169, ELMO3, TMEM39B, COX20, PARD6A, VPS72, BCL7C, UNC5B, FZR1, ERCC5, CD2BP2, RABGEF1,
GPS2, SH2B1, TLCD1, SKIL, NACA, HMGN2, SPAG4, H2AC12, NDUFB3, WASF1, ACVR1, CEP120, CEP192, PCIF1, LTAP1, ZFP36L2, YJU2B, STIMATE-MUSTN1, ARL6IP4, ANKRD52, PIERCE2, JRK, ERCC1, HPD, DGKZ,
TAF9B, MYL12B, CABIN1, CATSPERQ, FBXO47, GSDMD, ARRB2, QDPR, SEZ6L2, HNRNPUL1, LRRC14, RIMKLB, DGUOK, SMURF2, FDX2, KIAA0319L, RIN1, NUB1, TSSC4, C2CD5, URGCP-MRPS24, IRX3, TICAM1, SMIM29, CAND1,
EFNA4, ZBTB45, DBP, CDK17, AGER, RAD1, GEMIN7, DHX33, SNRPD2, AJUBA, MMACHC, DYRK1B, PHIP, PRKAA1, WASHC2A, NRN1L, PIMREG, CD59, CALM1, HADHA, AAR2, IFI35, GPRC5C, ZNF561, C18orf21,
TBC1D8, ABHD10, NOP16, KIAA1191, GCLC, MPP3, MON2, UTP25, ZNF217, C1QL1, CRABP2, TENT5B, PLOD2, ALG1, PSMB3, SKA3, GDPD5, GDI2, LSM5, UIMC1, RSAD1, ST3GAL2, GDF15, BECN1, WDR76,
HACD1, FAM162A, IMPA1, KIF2C, ZNF789, PKM, ZDHHC8, NFYC, TESK1, PUSL1, PROZ, SYNCRIP, TMC7, LIN52, CYRIB, DNAJB12, ARMH3, ELANE, YBEY, PI4KA, POLR3F, RNF123, CACNB3, SSR1, DHFR2,
SPCS1, VPS29, TSPAN10, CCDC134, TRIM41, GABARAP, MTFR1L, VPS45, AXDND1, FTH1, CLPB, ZEB2, RBM15B, TMEM101, IQSEC1, DOHH, YRDC, COL12A1, MBD1, CENATAC, SRD5A1, ZNF316, BCKDHA, CPT1C, BPTF,
DENND2B, AHNAK, CHD2, CIAPIN1, FAM187A, DRG2, FMNL3, RAB26, RPTOR, NXNL2, EGLN1, CLIP2, MCCC1, AP3S2, RPS26, CCDC78, CLDN5, NACC2, CAPG, CENPT, SPEF1, SEC31A, DPP9, CFB, HSPD1,
CBX3, CUL1, FOXM1, ILF2, JARID2, ARRDC1, MDM2, CLK3, WDR83, MYSM1, SLC39A7, SLX9, CTSB, POLR3K, ZNF503, MAPK8IP3, TBL1XR1, ZNF76, FECH, NIP7, PIGV, PCID2, MAP3K12, RPS6KB1, PARPBP,
UBE2D3, SRSF11, MNMIP1, MRPS28, ZDHHC3, CLTC, ITPR3, SLC9A7, MTHFD2L, DHRS12, CDC20, NADSYN1, VARS1, TLX3, ING2, BKGD, IRF3, HDAC11, RNF25, DTWD2, JAG2, ZNF57, GOLM2, ERICH6, EIF4G1,
MRPS31, SLC39A3, SYN1, BNC2, NCAPG, TRIAP1, KRAS, STX5, ARHGAP11A, PGS1, SECISBP2, DNAJC4, FOXL1, SF3B3, BAZ2A, TUBD1, L3HYPDH, CTDSP1, AKAP11, SUPT3H, ANKRD18B, MRPL16, PNO1, MRPL20, DHX40,
DNAJB1, NUBP2, SDHD, ST6GALNAC6, SYCE3, PNKP, ZFYVE9, ZNF81, GET4, RPS11, DEDD, DHPS, CYB5D1, AMPD3, RNF10, TOMM7, CDHR2, MDM4, DRC9, UQCC4, BEND6, FUNDC2, JPT2, H2BC11, CYB561,
SLC30A6, RAD51D, TXLNA, SPOP, TEDC2, MAP2K5, ZNF771, ANP32E, GADD45A, LCOR, TAF2, SELENOF, TSKU, ANAPC7, CUL3, PSMD11, BTBD10, DNAJB14, NR2C2, VPS28, TMEM267, BABAM2, CDKN2A, RDH13, SUOX,
IVD, SMCO4, ADAMTSL5, NUP37, LACC1, LTBP4, P4HB, ARMC6, TMEM242, ZXDC, KAT5, SUGP1, ERLIN2, NDUFC2, MCM3AP, TOB2, DNAJC5, MED29, NINJ1, UCKL1, PYGO2, SMC2, KIF21A, TMEM43, CENPA,
ZNF446, CDC42SE1, KLHDC3, SCYL1, TFAP4, MAGOHB, STK3, RPL41, APTX, CCDC127, EMC6, SRPK2, DHRS11, H2AC25, PMEL, AGO1, SS18L1, KAZALD1, IMMP1L, LLGL2, RPL5, RNF166, WDR26, GLRX2, CSK,
IL17RA, SNX1, HADHB, GART, ELK1, MED9, PHF21A, SYNGR3, SCAMP5, TPRA1, DESI1, XTBD1, PEX12, DNAJB4, USP47, ARFGAP2, TOMM6, TTC14, USF2, H2BC14, ZMYM2, DCBLD1, ATOX1, MTRF1L, TLNRD1,
AP2M1, BEGAIN, ADAMTS6, CDC16, DCLRE1A, EXOC3, PEX11G, PPP2R1A, SNX25, SLC9B1, SOAT1, PTP4A1, RBL1, RPS23, S100A5, MED1, NRP1, HIP1, TAF10, CSTF1, PIN4, ZNF783, GOLIM4, ANKH, SLC12A6,
DAG1, CATSPERD, ITPRIP, CFAP418, THOC6, ROCK2, DYNLRB1, TOR1AIP1, COX4I1, SLC35B4, ATP8B3, PAK1IP1, TPK1, GOLGA3, ABCA3, INPP5K, PELI3, UBE2Z, FAM241A, MDFIC, TBC1D22A, HAPSTR1, LSM14A, PCBP1, PRR3,
RAB5B, EP400P1, ATIC, PIK3CA, BNIP3, NELFCD, NR4A2, MRPL40, RBM7, TACC3, MARCHF2, DPH2, PHTF2, EIF4H, IPO4, JMJD7, FLOT1, CDC42, SEC61A2, TAF13, SULT6B1, HUS1, DRG1, ZMIZ2, PRICKLE4,
CACNB2, ACOX3, TDP2, LIMK1, SSBP2, ERAP1, MSL2, LCN15, USPL1, INO80, EXOSC5, ZBTB37, INTS6, ZNF398, S100PBP, FJX1, NVL, ANKRD12, FAM171A2, SNAPIN, MAML1, SETD1A, RDH10, UTS2B, NEK10,
AFF1, R3HCC1, MSANTD3, OAZ3, FAM20C, CARD10, CNIH3, FAM50B, CLDN7, COL7A1, CLINT1, ARMC3, SMTN, ST6GALNAC2, HOXA5, TEKTIP1, ZBED8, NR2C1, NFS1, PAXBP1, INO80C, TMEM190, GRK2, SCN1B, VPS37D,
R3HCC1L, RTL10, CSNK1D, GBA2, FASTK, DGCR8, FBRS, GTPBP2, H2AX, SPRED1, MAVS, TAF12, ARID2, POLR2I, DNAI7, KANK2, FAM3A, INKA1, INTS5, CEP72, PCYT1A, ABRAXAS2, REV1, ABHD13, ARPC4-TTLL3,
FAM149B1, TCF25, UBE2D4, C6orf47, EIF3A, RASA2, LARP4, PPP2R1B, HSD17B8, PRMT2IP, TRAPPC9, MRPS5, HM13, ZFYVE21, MRPL28, NOL3, DYNC1LI2, CCDC9, POLR2D, PROSER1, ZBTB17, GSTO2, AIG1, DPY30, MET,
COP1, ZNF517, FANCA, FBXL6, STK32C, PURA, TDRD7, HPSE, DNM3, DISP2, GTF3C4, EEFSEC, BCORL1, ATE1, DUSP16, EMC2, ISG15, TMEM167B, GORAB, GNE, MAD1L1, PEX39, MRNIP, BRWD1, ASH1L,
CTNNB1, TADA3, RNF214, MBD3, BATF3, NHLRC2, RBCK1, ENPP3, FAM227B, EFHD1, MIDN, BAG6, PRSS23, NDUFS7, ARHGEF11, CNOT8, ADK, STAMBPL1, RBM39, CDH24, ZBED5, REXO4, ATP1B3, IRAK1, CCSAP,
TBC1D14, RRP1, CDK9, TMEM79, GSE1, CITED2, ANKRD9, DDX19A, CEP95, CTNS, CUL7, RAD9B, MGAT1, CDC5L, NDUFB2, ACACA, SQSTM1, GFER, ZNF768, PSMB9, CHST14, S100A10, CAPN15, GPR157, NUDT17,
ARF3, ZNF202, DR1, KRTCAP3, PCMT1, VAV2, EXOC8, ACAD9, SOD2, ATF6, TTC4, PRKACA, MED26, MGAT5B, VEGFA, ASPHD1, FAM47E, UBAP2L, SLFN5, ACAP1, TMEM129, TPM1, DPM3, CCDC86, POLD1,
ZBTB34, MYO9A, NDUFA11, RNPEP, RHOT2, EPRS1, ZBED11, GMFB, PHF23, CACFD1, ARHGAP4, DALRD3, HYAL2, DLX4, ZDHHC12, SMARCAD1, HNRNPDL, TPM3, ADCY7, HNRNPA2B1, LRRC40, EIF2AK2, ZBTB44, PGM3, NCOA2,
COX7A2, NSUN3, SPG7, XPR1, ZRSR2, HNRNPD, RASL10B, IFRD1, AKAP1, JOSD2, HES6, GPR3, INTS15, ING5, HSPB9, CCNA2, SELENOH, EPPK1, IER3, DNAJC9, BTAF1, OTUB1, TOMM22, POFUT4, LGALS3,
SERINC2, RRM2B, CDYL2, RPL27, WDR38, ADM, MRPL9, TPI1, SPAG7, TGIF2, TEDC1, POLR2E, TRDMT1, HNRNPH1, ASB3, CTSA, FAM131A, ZBTB7A, PARL, PGAM2, SPIRE2, TEX264, GBA1, BRD10, SPPL3,
PTCD1, NPRL2, ZNF585B, MAMSTR, TEAD1, CIRBP, NFKBIA, JMJD4, SLC25A28, FMNL1, DHX16, JRKL, ERCC6L2, PPT2, TRNAU1AP, DDX59, UPK3BL1, CCNL1, INTS1, CDK16, POLR2L, AGA, LUZP1, FBXL20, GLYR1,
NLE1, B3GAT3, ICE1, USP19, PPP1CC, USP11, ABHD8, RCL1, HERC3, RNASEH2A, UBE2J2, RAD23A, PHAF1, PFDN5, RICTOR, THAP7, MAN2C1, MAPK14, FOSL1, SMDT1, SUGCT, ANKEF1, GSR, FNBP1, ZDHHC23,
UBE2L3, AHNAK2, ESRRA, RPS10, NR1D2, H2BC5, ADAT2, DENND5B, CPEB2, GFOD1, SNAP47, JMJD6, CBX8, ETNK2, SNAPC5, STX16-NPEPL1, OGDH, JMY, ATP6AP1L, TUSC2, SNTB2, MAP2K2, KMT2A, TM4SF1, OGFOD3,
SNX19, DDAH2, SNX24, YJU2, PDLIM7, ECI1, DNAJC25, MYO18A, ST13, PARP6, SYNRG, PMS2, RNF167, SLC25A11, ETNK1, ZNF205, PDE8A, TSC1, CDKN2C, COPB2, ITFG2, MDP1, ZNFX1, KMT5B, NCAPG2,
RALBP1, H2BC17, ZCCHC14, NECTIN2, TTYH2, CHMP6, UFSP1, SRP9, SNRPC, FBXW8, PXYLP1, SNX17, RIC8B, AZI2, COA6, AURKAIP1, FLNB, DNAJC6, USP31, PHPT1, LRSAM1, RFWD3, ZNF619, PDE6G, WDR73,
SHARPIN, NMRAL1, NEURL2, PIM1, CPNE7, ZSCAN25, MIX23, ANXA7, RAPGEF1, HIVEP1, RMI1, INPP5F, FOSL2, UPK3B, ABHD11, TACO1, TAF9, DUSP6, GPSM1, CHAC1, REPIN1, NDUFA6, ATP6V0C, GAREM1, EIF5,
RPS15, CHCHD5, MNT, APIP, PLA2G4B, ZNF707, TMBIM4, NCOA4, PAF1, U2AF2, DNAAF3, TBCB, CRLF1, SERTAD2, RANBP3, PRR5L, THADA, UBA52, GNAL, BMS1, HOXC13, DNAJC28, LDHA, CFAP97, B4GAT1,
AMACR, LPCAT3, EDEM1, DLG1, STX18, ITGA3, CELF6, GNPDA1, ZNF276, TSNAX-DISC1, YBX1, RPS12, HAGHL, KDM7A, KIFC3, CXXC1, C3orf52, MYG1, MKX, SEMA4C, DNAJC14, FAT1, TIMM13, BHLHE41, LAMTOR3,
PSMA4, BMAL1, PXK, SACK1E, TMEM68, MAMDC4, BRD2, FCER1G, RCN1, PSMD3, PPCDC, PEX3, COG2, SERINC4, MICOS10-NBL1, CHRAC1, LMNA, NUDT9, TSN, PTEN, ZFP64, STKLD1, GPS1, C9orf78, QRICH1,
CAMSAP3, C11orf68, ARHGEF12, MRPL11, CPSF4, MST1, POU6F1, CUL2, BRMS1, ANKRD37, MYADM, MAN2B1, MIF4GD, GTSE1, ZNF513, FAAP100, CDC6, PPP3CB, MAPK15, FAM222A, MEF2D, TJP3, SPAG5, C16orf46, WDR11,
TMC4, DAPK3, THOP1, PUF60, ERI2, MICOS10, MARVELD1, ALDH7A1, SPRTN, NOSIP, SINHCAF, SCG5, ZNF688, RFC5, CKLF-CMTM1, DDX39B, MYO19, BNIP1, TDG, HSPA1B, NOL12, REX1BD, ATP5MG, UNC119, ELMOD2,
PTOV1, TCEA1, SUGP2, ATF6B, ROPN1L, RIC8A, LRRC8D, COQ3, OSGEP, SPRY2, KAT6A, COQ5, SCRIB, LSS, KIFBP, RPS27A, LSM14B, RASAL2, DTX3, DDHD2, HMBS, PRR12, TSPAN12, GATA2, AP4S1,
SUFU, FSCN2, NFRKB, RAPH1, ZNF397, NPTX1, TSGA10, NDST1, WDR31, UBE2M, SLC36A1, OCEL1, TGIF2-RAB5IF, NAB2, HDDC3, GRK4, HELQ, DNASE2, G6PC3, ARFGEF3, PSMA6, TNK2, NDC1, TNPO1, SYCE2,
DCTN1, RUSC1, SLC35B1, GUK1, HMOX2, BMI1, DDX31, CEP76, ZNF641, PAQR4, PMPCB, VAMP2, SRP19, LOX, SELENOO, EIF3G, CNPY2, TRIP4, MAPK8IP1, UQCRC1, BCKDK, TMEM120A, SLC39A8, CDCA4, PDE12,
CCAR2, ZFYVE27, RGS20, PHKA2, NOP2, SRRM2, CCDC34, PPM1M, CCP110, MOB3A, MLX, THSD4, DNAJC7, NANOS3, TMPPE, CCDC181, KCTD18, PPIF, MFHAS1, RCOR1, TRIM52, SRC, POLR1H, PACS1, NEXN,
FEM1B, GATAD2B, CCDC43, FNDC7, METTL23, GXYLT1, PATZ1, KBTBD4, SGSH, EIF3B, ULK3, CFAP206, FARS2, DMTN, EFNA3, H2BC18, SGSM3, GALE, ANKRD11, STOX1, MTERF4, RAD50, GIPC2, COPE, C19orf53,
NME3, ZC3H10, SNX14, HEXD, CHMP2A, TUSC1, ANKRD13C-DT, LRRC27, STAG3, PPARA, PIN1, NFYB, H2AC6, LTBP3, RGL2, PKD1, BRIX1, ZKSCAN2, POLR2J3, TFPT, PLK4, PLEKHN1, COQ9, ARHGAP45, RPS2,
DUSP3, TMEM230, LRRC58, PIK3R3, XRCC3, NPR3, UGCG, SMPD1, ACP2, RABGAP1L, MCOLN1, CFAP410, WBP1L, CREM, ATF4, NFIA, AMIGO1, SNRPB, ZNF34, ATRIP, GABPB2, CNP, RNF32, ZBTB6, EEF1A1,
RBBP5, NIN, ZNF581, STK40, TTC28, NUP54, PTPRE, SYT5, ZNF362, H2BC15, HSBP1, GDI1, CNOT12, SUDS3, TBC1D5, PIGW, GPR21, PARP1, PPM1F, SLC27A2, PSMD12, AK6, CKLF, LMBR1, LARP1,
TFAP2A, NIPSNAP2, DZIP3, TLL1, PTPMT1, CXXC5, COLEC11, H2AC7, PGGT1B, IFRD2, ALDOC, VPS4A, SELENOS, GLB1, COPS5, PHKG1, RASSF8, CDV3, NPRL3, AHCTF1, KDM3B, RHBDD2, PRPF6, OARD1, GALNT6,
DBNDD1, VARS2, RAB40C, HYCC2, KMT2C, PRDM10, IFITM1, DRC8, FUBP1, WBP4, VPS33A, CHRND, RPL36, SYT7, AK5, NHLRC3, MIA3, SH3GLB2, IL10RB, RFC2, PLK1, HNRNPL, CCDC137, PHLDA3, CDCA3,
EIF4A2, CAPZA1, ZNF367, MVB12A, DENND6A, KRABD2, NEK2, EIF4G2, CYSRT1, CHAF1A, EEF2K, ORMDL3, KIF23, RPL21, IRF2BP2, SP3, ZNF692, SNRPA1, PUM2, FAM222B, LTV1, XXYLT1, HSPA8, GFM2, REXO1,
VPS37C, CATSPERG, EVI5L, FBXW9, AGBL2, PSME1, TMEM179B, E4F1, UCHL5, RHBDD3, LPXN, RPL10A, ZNF554, BRD7, TRAPPC14, NDUFAF3, COG4, TMA16, SIX2, TMEM63A, PCGF1, H4C1, USP6, LIG4, OSTC,
SIRT7, FOXJ3, TTLL3, SLC25A42, VWA3A, GPN1, ENOPH1, IRGQ, JPH2, SLC35B2, C8G, HEXIM1, ARSG, RPP25L, BPHL, HOMER1, SENP8, LBR, MOAP1, PPP4R2, NSA2, KBTBD6, ELMO2, STAT1, IPO5,
ENDOV, SEC11C, GNG5, UFM1, GALT, TMEM131, COPRS, AP3M1, ZNF317, UCHL3, C1orf35, CHMP7, PRRT1, CELF1, MARCHF6, SCMH1, MICALL2, RILP, SULT1A1, MAD2L1BP, PRICKLE3, RFC4, STRN3, FBN3, ZNF580,
LRRC37A3, PRRT2, ATXN1L, CMC1, ZNF213, MDK, ARL8B, ARMC7, SIX5, NECAP1, SRRT, USP5, GPR176, DHX29, ZNF653, H1-10, SLC46A1, H1-2, COX5A, TAOK2, CHMP4A, DCPH1, FNDC3A, PRMT3, VCF1,
COMMD1, LITAF, LMLN, SPAST, MMS22L, NCLN, NELFB, CMYA5, RPL13, RABL2A, VRTN, NFIB, H2AC20, WDR24, NDUFS8, UFC1, PPA2, PHLDB3, ERCC2, TRMT61A, ZBTB35, ZNF584, POLR2A, NFE2L3, GTPBP6,
SCARB2, ARHGEF2, C11orf91, MRRF, TRIM28, CREBBP, POLB, POP5, PDAP1, SEC61B, BTBD19, ABCB9, MXD1, TGFBR1, ANKRD40, SLC38A2, TIFA, MTBP, COPS7B, MLF2, APRT, CCDC154, DEGS1, KPNA1, ACYP2,
NAA80, MLLT1, HASPIN, AAAS, TUBA1C, RNF169, SLC16A1, DNAJC25-GNG10, KDM3A, UROD, WSB2, NAA20, DUS1L, HIPK3, COA8, CDC45, SELPLG, FGD1, SBF2, KLHDC4, NOXO1, PROCA1, SLC35E3, ATP6V1H, PPP1CA,
DNAJC19, BAG5, AGO3, RAB1B, RPL7, CCNDBP1, PPP1R3C, SLC44A4, GPX1, SLC75A1, CIAO3, EEIG2, MRPS23, UFD1, THEM6, SURF1, ADIPOR2, PPIB, CYCS, IRS2, TTL, SLC4A2, SUCLG1, RPL38, BCL3,
HNRNPUL2, TSPAN8, SLC12A4, BUD13, TUBGCP3, MICAL3, MEPCE, ACTR8, WDR59, LSM11, POU2F3, TEX30, PABPC1, ATXN7L1, EPN1, TGFB3, DDX49, NEGR1, ENTREP3, SENP1, STAU2, AZU1, TIGD1, SAE1, MTFR2,
YY1, UBN1, BRI3, ACTN4, CYB561D2, ACOT13, ERGIC2, CDK5RAP1, APC2, ZNF236, CNTD1, NYAP1, EIF3J, PPP1R15B, EBP, CORO1A, CFAP119, LUC7L3, GRK6, TLE3, DDX1, DDR1, ENO3, TCHP, PPP2R3B,
POLR2C, SLC16A3, COX18, SLC52A2, PCYT2, PEMT, TXNDC9, EPB41, WNT9A, RPN1, ZBTB38, MED16, NFYA, FOXP4, SLC7A2, NUP50, SUPV3L1, EXOSC7, YARS1, HAX1, CHAMP1, THOC5, EXT2, FGF22, CORO6,
STARD3, UNC13D, AP2A2, MID1, WDR27, TMEM222, CTNNA1, CEMIP2, CELSR1, RBM4B, C12orf57, ARRB1, TTC9C, CLP1, RUSF1, SETD1B, BHLHE40, GGA2, PRDM4, TBK1, PRPF3, PAPOLG, ARHGAP21, AHCYL1, UBR4,
ARHGAP11B, COQ10A, MTA2, CELF5, CARHSP1, IL6R, DGKH, TXN2, TSEN54, CCN1, GPAT3, CS, FADS1, PDCL3, ZSWIM7, TGS1, RAD9A, NFIC, FBXO32, GNB2, RBM38, MAP3K3, HYI, LRP2BP, ALDH1A3,
EID3, NCBP3, DIP2B, AGL, FSIP1, TBPL1, WDSUB1, KCTD9, FOXRED2, HELLS, CMTR1, WDR55, RASD2, COMMD6, GDPGP1, PPFIA4, CHRM1, TAB3, ECD, STRADA, DAPK2, SENP6, NSUN2, NR1H2, RAB5C,
WHR1, SLC48A1, CCDC57, SYNGAP1, ACD, MFSD12, UBXN1, LTBR, CUL9, CACUL1, HYPK, ZDHHC14, RBMX, ZNF438, DDX51, ZNF35, EXOSC10, MTREX, MRPL38, VWA7, ADAR, ITGAE, ECHS1, MRPS15, RETREG2,
JUP, ZNF579, CCDC121, DDX41, TMEM42, CAMKMT, CDKL3, TBCD, TRAF4, SBNO1, MADD, CARMIL1, DGAT1, TMSB4X, C17orf58, PTMA, CLK2, PIPOX, RBKS, CASP6, PACSIN3, METAP1D, TTC8, EIF3F, HNRNPF,
ASAP1, PKMYT1, DNTTIP2, EEF1A2, ZNF689, PIEZO1, MTARC1, SSH3, ARL6IP1, HINT3, SEC62, ATF7-NPFF, B3GALNT2, RABL2B, ICA1L, NRG2, PPP1R9B, EHMT1, SKIDA1, EP300, C19orf48P, STYXL1, VPS11, MICB, DMWD,
CANX, C18orf32, KAT8, C2CD2, ARID1B, MAPKAPK5, GTF2H4, VAT1, ECI2, FNTA, POLE2, SNX16, TRUB2, PRR7, ELFN2, SCNN1A, DOK1, EIF5B, PIP5KL1, UBXN2A, KIAA1549, TEX38, KDM4B, C9orf43, DUSP22,
AHCY, TEF, FANCG, RNF44, WEE1, CACYBP, SPSB3, SFXN4, ALKBH7, MLLT6, ATP13A1, CDCA7L, TMEM184A, TFR2, ANAPC4, PBRM1, NOL7, RNF225, HTR5A, TAFA2, MTIF2, UBALD1, DPH1, FRG1, RANBP1,
ALDOA, HPF1, RFFL, APEX1, GOSR2, KANK3, TPRKB, FAHD1, STK4, WDR25, YWHAZ, MCIDAS, ZNF668, ZNF148, SKP1, RIMS3, TRIP13, TANGO6, HENMT1, PAAT, MPHOSPH10, COL4A4, UBTF, ANKRD13D, MPG,
DDX6, NRDE2, TTLL6, EIF4E2, STOML2, PREPL, ROGDI, NDST2, IFT172, PCMTD1, ZNF594, CALR, ANKRD46, GGA1, DSTYK, FIBP, GPR137, ACADVL, PREP, EED, NR1H3, TMF1, MAU2, PABPC1L, BRF1,
MXRA7, PDP1, UPF3A, PNPLA6, EPHX3, KMT2B, SLC25A10, SP2, ZYG11A, COL4A3, MRPS18C, ZWILCH, TRMT112, TENM3, HSPE1, PCLAF, WDR70, MAP3K1, GRHPR, MRPL58, AP4E1, SCAP, TJP1, C1orf74, NCBP2,
PKN3, FCHSD2, GLMP, LRRC42, CCT2, NPLOC4, STK10, SANBR, VIM, VWA8, FBXO44, MAK16, LRRC23, CD320, BLTP2, ZCWPW2, XPNPEP3, CIP2A, IRF1, VEZF1, PDGFA, NUDT16L1, ERC1, CARINH, EFNA2,
CFL2, LRRC45, WBP1, MEIS2, SEPTIN9, FBXW4, SUGT1, DPH6, TULP4, CYBA, ZNF395, ZNF576, APOE, SUSD1, NOCT, TK2, HOXC10, SPATS2, LRP6, ST6GALNAC4, CAPRIN1, TUBB1, LRWD1, SIPA1, GDAP1,
RPP21, CCDC107, NUP85, EIF4A1, CRB1, MYNN, ADGRA2, NUP107, CCDC28B, KPTN, EHD1, JADE2, MROH1, LONRF3, CALM3, MEF2A, BIRC6, SF3A3, LIMA1, NUP205, SH3GL1, RCCD1, POLR2H, TTC16, ORAI3,
DMPK, SDE2, PDCD6, H2AC21, FBXO31, SLC25A4, FAF1, NFATC3, SLC5A3, TRIP12, EIF5A, ESYT2, ZFP91, HPRT1, AKAP8L, MAN1B1, PSEN2, PRDX5, MAF1, ZFAT, MRTFA, EFNB2, ELL3, MIF, SLC25A39,
SLC29A1, TRMU, SRCAP, HEXB, HLA-DMA, EFEMP2, CDC40, TMED1, PRPF31, MEX3D, IRS1, KIAA1958, MAFK, RRS1, ANKRD13B, CDHR3, TGFBR3, TCF3, USP6NL, LZTS2, ZFP1, NUMA1, OTUD7B, USP39, ICAM4,
KDM5B, RPS8, PGAP6, GEMIN8, TM9SF1, GIGYF2, JPH1, POP4, CTU1, DHRS13, SLC35F3, VCP, COPB1, GTF2IRD1, OGT, PGRMC2, GSTO1, SACK1A, PCBD2, PITX3, SERPINB1, RSRP1, CDC25B, MTF2, BRPF1,
AP3M2, P4HA2, SNAPC4, INO80E, TLK2, POLE4, GRB2, REXO5, MED23, GMIP, ZNF451, SLBP, CSPP1, DYRK3, PHYKPL, ACTR6, SNX21, SEPTIN7, TOGARAM2, HMCES, ETFDH, NR3C1, AUTS2, ARPC3, ZNF263,
RBM26, HDAC10, HS2ST1, SPIDR, DNAAF19, RCC1, UBC, COX7C, RALGDS, CDAN1, TAPBP, ZBTB4, EFHC1, OXCT1, GNL3, YIF1A, TRIM47, TRAF7, PABPN1, PSTK, UBA2, TBXA2R, HSPBP1, DCAF16, NT5C,
KLC1, DUS4L, FOXO3, COPA, STUB1, RPS14, ODR4, NOTCH1, DMGDH, PLEKHM3, RRP36, RCOR3, SLC35A3, RDH5, FXN, C16orf95, PARVB, COL4A2, ARHGEF1, TRABD2A, ARPC4, HECTD3, GLB1L, C6orf136, DIPK1B,
PLEC, NANOS1, AGO2, CASC3, PTPN4, SEC22C, SAMD11, PPP4R3B, HNRNPAB, USP20, TMEM209, SIGIRR, RANGRF, CDK11A, PIM3, NRXN2, SCARB1, CCNJ, GPAA1, HAGH, KAT14, CSKMT, LUC7L2, VPS39, ZC3H12A,
FAM53B, STXBP4, TTC27, NAP1L4, POLL, SIRT5, PYURF, CPNE2, ABL1, GTF2A2, MEX3A, STT3B, S100A13, BAP18, ATP6V0B, TAF1D, IFI30, CDCA2, ZNF331, PIGO, MTG2, SFMBT1, TNPO2, WDR6, RPS24,
HERC1, STX16, FOXC1, GGCT, DPCD, F8, CD22, SETD5, KCNN4, TSC22D1, CRIP2, TCTN1, HEXA, ZNF740, PFKFB3, ZNF672, LEO1, H2BC21, KREMEN2, RARA, BRAF, WRNIP1, PES1, SLFNL1, ZC3H7A,
MAN2B2, ZNF346, NDUFA9, SHTN1, MAPK6, PARD3, DCP1A, KLHL20, ANKRD13C, COL1A1, IZUMO4, RGS9, S100A1, RHBDF1, RPL12, FKBP2, HNRNPU, STYX, TIPIN, ISL2, HSD3B7, ALG2, MPND, ACVR2B, RAB3IL1,
FARP2, THAP8, GFI1B, HNRNPH3, RPL4, GABARAPL1, CISD3, SLC1A5, IFT38, NME6, DST, ZNF800, NOC3L, C8orf82, RTTN, PLCD4, ILK, MEMO1, TOB1, CAMK2G, MPDU1, STMN1, MOB1B, SPSB2, TAS1R1,
SH3RF1, WASHC4, PPP2CB, DAGLA, NDUFA7, AKAP10, ZBED8L, LRR1, UQCR11, RPL37, TASOR2, EFTUD2, TCF7, LTK, METRN, SDAD1, DYNLL1, TLL2, CYTH1, CHAF1B, GANAB, TSPAN4, ZMYM3, GPATCH4, MED13L,
SLC7A5, NDUFS3, SC5D, CCDC88A, CCDC106, CSNK1G1, SLC25A32, HOXC9, NKTR, NSMCE4A, SEC14L1, LPP, TMEM105, ISYNA1, ESYT1, FOXO6, ICMT, TMEM9B, ENKUR, MPC2, SEMA3C, DPP7, STAM, DNAJC11, BBLN,
PRH1, RMND1, TUBGCP6, ZNF786, NAT10, FKBP5, INPP5E, OSBPL5, GNB1L, NT5C3A, NELFA, SLC4A8, NR2F2, GON7, ING1, FBXO34, C10orf90, C1QTNF1, H2BC12, LNPEP, RPF2, PFN1, NOL9, MAP2K7, DNAAF8,
B4GALT7, JADE1, NCKAP1, HNRNPUL2-BSCL2, TSFM, GRSF1, ADSL, IL11RA, MCRIP1, UBE2H, EIF4EBP3, PPP1R12C, AEBP2, PPP1R11, EMD, RCOR2, NOC4L, ROMO1, PDE6D, GOLGA5, SMG9, PPP6R1, TOR3A, ATP6V0D1, SET,
MKRN2, MFN2, ERP29, RAVER2, RO60, PSMA3, MRPS14, MACIR, TUBB4B, NMD3, MRPS7, GPX4, DRAP1, UQCC3, PSMB7, SMARCA2, COPS3, CRLF3, RPS5, ACTG1, CIPC, CAPS, ZBTB22, NCBP1, EMC1,
ABCD4, ANGEL1, UPP2, RRN3, H3-3A, PHLDA1, JDP2, MRTO4, PNMA1, PITPNA, ITGB3BP, FKBP8, UAP1L1, CYC1, RGS5, HGSNAT, TUFM, PSMG1, GSTA4, PDLIM5, ETFA, LARS2, SSBP1, EHBP1L1, NUP43,
ZSCAN12, H2BC9, MRPS6, CREB3L4, PPP1R37, CNPPD1, NMNAT1, FNBP1L, IFT74, SLITRK5, NHS, TEX14, METTL9, FAM180B, EEF2KMT, FPGS, TDRD12, KLHL11, DVL2, MRTFB, HECTD2, SF3B6, PSMA7, ADHFE1, CDK10,
CXorf38, C1orf216, TUBA1B, UHRF2, FGGY, DBN1, RBM22, CAMSAP2, ATP2A2, PAK2, TRAP1, AKT2, MTMR9, SART3, CEBPZOS, TULP3, TRAPPC4, NR2C2AP, LYRM4, EXOSC6, MRPS25, FZD6, PSME3, KLLN, RALGAPB,
ZBTB25, LARP4B, C20orf204, NAPA, TTC5, RNF187, DIDO1, GPC1, VPS35L, B3GALT4, DPY19L4, MCMBP, KLF16, ST7L, RNF213, MARK4, MRPL24, ZNF251, TTC33, CACNA2D4, TRIM33, PRKRIP1, C14orf93, WARS1, SMIM26,
PPP1R16A, DNM2, API5, RPL13A, SCFD1, RCE1, ATAD2, RPS28, SPHK1, SPNS1, RPS29, ATF1, TRIM65, ITGB1, NTN3, COQ4, METTL26, TBC1D13, BCAP29, EDC4, PPP1R18, RNF40, DSP, TRIM8, EIF2S3,
ZNF324B, SNAP29, GTF2H3, DPP3, NUMBL, GSPT1, ERBB3, ZNF70, AIRIM, DTWD1, GCHFR, SRRM5, RPS19, TUBB3, ATXN7L3, SLC39A13, MYO1C, IREB2, DAZAP2, PERM1, CSTPP1, GCFC2, FAM50A, ZFAND6, HSPA1A,
RPH3AL, SRP68, UTP3, MEF2B, CRTC3, ATP2C1, TRMT2A, SCAI, GAA, BMPR1A, CLCC1, HSPA4, H2AC18, GTF3A, CD151, GARS1, METTL15, SMG5, MARCHF7, ZFR, ADGRA3, ATPAF1, C1RL, PSPH, ATP5F1E,
WDR83OS, SARNP, TMEM268, IER2, NMT1, KATNAL2, TBC1D4, RNPS1, PSMB8, BAIAP2, IDI1, TIGD3, DONSON, CSAD, RAD17, USP33, LAMTOR2, WDR43, RABL6, SOHLH2, TAOK3, NME2, RPS25, LMAN2, ZC3H11A,
ZC3H4, COX11, DHCR7, TNFRSF13C, MPLKIP, CEMP1, TOR4A, DDX55, MDH2, BBC3, OGFOD2, PDXDC1, METTL2B, BIRC3, OPN1SW, STRIP1, WDR47, SACK1G, FBXL5, DFFA, ZNF839, GRWD1, SERTAD3, DYNC1H1, CLOCK,
HSPA6, TNRC6B, GPRC5A, FBXO4, RGP1, ZNF384, EMC3, SF3B4, COPS7A, NABP1, CACTIN, ZSCAN21, RSRC1, RABIF, PRSS27, B4GALT2, UQCC6, SPATA1, GLT8D1, GDF11, DOT1L, BASP1, RNF151, H2BC26, CNIH2,
FBF1, TTLL1, SNRNP25, SLC25A22, CANT1, TUBGCP2, PEX11B, PIK3IP1, VSIG10L, RPS6, CLK1, SUPT5H, GAMT, EXOG, ANAPC5, KCMF1, RFNG, HCFC1R1, HAMP, NAA35, AIMP1, FKBP9, SLC35H1, WDR37, ATG16L2,
TBX3, ATXN2, DUSP8, PDCD2, ANKFY1, MAPKBP1, MAP3K20, VPS50, HIBADH, TATDN3, GNA13, ETV6, COX7A2L, LRTOMT, TYSND1, SNRPE, CDK5R1, CHUK, TEAD3, CD55, FLAD1, NCOR2, ACTR10, SPAG1, LPGAT1,
RGL1, ZNF200, ZFP36L1, MCEE, PPIA, CASKIN2, EEF1AKMT2, HYAL3, CCDC24, PLCXD1, WDR90, AMH, FBXL14, NCDN, NPB, H2AC11, LMO4, CAMP, POLG, SUN2, ZCWPW1, NOL11, BLCAP, DUSP1, RPUSD3,
MPV17, PSMG2, PGBD5, ELP4, CUX1, LLPH, SYMPK, RBM28, RABGAP1, MAFF, ALKBH2, SLC26A6, PFKL, ZBED4, BRPF3, ANKS3, HDAC7, RHOBTB1, CNBD2, YOD1, CCDC82, PSMF1, NPTN, NDUFB7, SCAF11,
NME1, AHSA2P, MAPK12, ZNF512B, LSMEM1, PARP2, CAPNS1, EEF1G, TXNRD3, CEACAM16, LDLR, GLCCI1, CASP2, TAS2R14, ADPRHL1, PIAS2, ACSF3, ZNF267, HMGB1, TMCC1, UBE2I, DUSP2, HAUS4, LONP1, PLD1,
POLG2, LAGE3, NAA60, NEK8, CYP51A1, DENND11, BOLA1, NEK9, CD164, CHEK1, ATAD2B, C2orf68, PPM1L, SRRM3, TFRC, RIPK1, TLCD3B, SLC25A12, VPS26A, HIRA, GPC2, CRKL, JUND, TIMM17B, ZDHHC4,
ZNHIT2, TNRC18, ALKBH4, SLC17A5, ZMYM4, EMC8, SCAMP3, C11orf98, BAHCC1, VCPKMT, UBQLN2, TTC19, H2BC13, PCBP4, ALDH3B1, GATAD2A, CYBC1, EPS8L2, ASH2L, ATF2, ITPR1, KLHL5, PFKM, ITGB1BP2, ZSWIM8,
RGMB, MBTPS2, ACAP3, TBL1X, VPS37B, HMGN4, BORCS8, NEU3, ATAT1, SPIN1, C8orf76, TAB2, UBQLN4, CENPB, FBXO2, SIKE1, RWDD1, ZIC2, TSPAN31, RCBTB1, UBXN6, ADAMTSL4, NCSTN, MCM7, NUDT19,
ADD1, TRIO, BRD9, RHOBTB3, COMMD2, PREX1, MMP24OS, DARS1, DENR, CFAP20, TMEM223, ADAT1, SLC26A11, BRF2, TFAM, MIS18A, ABCB10, GGNBP2, ZNF335, FUCA2, DCAF13, BANP, RXRB, MYDGF, NUF2,
PSMB4, RTN4, PDE4A, MISO1, POLE3, CHCHD4, RPS10-NUDT3, ARHGAP29, CCPG1, CA9, SH2D6, NTAN1, SVIP, COX19, EGLN2, TMEM134, RIT1, AKAP8, HOMER3, RABGGTB, MOB4, CBX2, ACBD4, RABGGTA, CA11,
PPP1R12A, BTBD2, SENP3, VGF, PRKAG1, HDHD2, NOP53, ABTB1, DDX5, ARHGEF3, SSH1, HNRNPK, CIC, HEG1, EIF2B1, NDFIP2, PSCA, CTSK, NAPRT, TOMM34, THAP10, TESMIN, ZNF511, CDC37, VDAC2,
ADAP2, PTGES2, SGPP1, GPI, IKZF4, CTU2, C3, UBE2B, DCXR, RPL17, FBXW5, ZCCHC8, C11orf24, CENPBD1P, SLC16A5, MGLL, ISG20, E2F3, DCAKD, PNPLA2, PPOX, DDN, PQBP1, ZZZ3, TRIM25,
TRA2B, WDR18, FARSB, DIAPH1, KLF10, EXOC2, PLEKHF2, EXOSC3, CYP1B1, PLXNA3, C4orf36, ZNF121, IPO9, LEMD1, MBTPS1, LSP1, BSCL2, CSPG5, BUD31, STK16, SDR39U1, SLC44A2, BOLA3, MSANTD2, TNNC2,
TGIF1, TTC39A, NUP155, SLC50A1, LRRC75A, LFNG, TASOR, ZBTB10, TOP3B, SSH2, WWP2, CARS2, MAN2A2, CDK7, LAMP1, FER, ZNF524, C5orf24, DPH7, QPCTL, TENT4A, PPP4R3A, GCN1, GSTCD, H2BC4,
CDC14B, NADK, TMEM18, PLEKHA1, GIT1, HOOK2, RBM18, SGO2, TFEB, MTHFS, VTI1B, GRAMD2A, CDC73, PBXIP1, GTF3C3, AMOTL1, PPP5D1P, EOGT, DCTD, NECAB3, CD68, PHF12, ZNF282, MLST8, PEX19,
NSFL1C, ARHGEF16, BAX, TXNDC17, SLC45A4, PABIR1, NSUN6, HIVEP2, GNL1, MTF1, PTPN14, PAM16, STX10, ARHGDIA, CDC42EP4, NDUFA10, VPS9D1, STIMATE, C1QTNF6, ZRANB2, TSEN15, ABCA7, DERA, NDUFC2-KCTD14, C1orf56,
KMT2D, PPP4C, ABCF1, SPNS2, AP4M1, MRPS22, RXYLT1, MAIP1, FAM114A1, CALM2, TMEM250, SPIB, PAFAH2, RNF2, ATXN10, IFFO1, TARBP2, ZBTB21, FAM228B, CRTAP, RPGR, CFAP96, TOMM20, CLPTM1L, HIRIP3,
NRBP1, EIF4ENIF1, TRIM24, TP53I13, BCL9, PLEKHG2, ZNF485, MOV10, PIP4K2B, SRSF9, MACF1, KAT6B, CPNE8, RHNO1, HSPE1-MOB4, ALDH6A1, CRK, H1-4, ZFTRAF1, URGCP, LPCAT1, ARHGEF17, C17orf75, BICD1, SUMF2,
C6orf52, CCNG2, STXBP2, PPP1CB, SLC15A4, N4BP2, NEK3, TESC, REEP5, NR4A1, XRN1, C4orf46, IPO13, ACVR1B, WDR81, PI4KB, MRPL13, TBCK, BCL2L13, ZNF385A, AGBL5, SCML1, ZNF583, FAM151B, NRAS,
JOSD1, RABAC1, NCBP2AS2, HERPUD2, DHX8, COQ7, VAMP1, TYW5, MTNAP1, RHOF, CALD1, SUPT16H, PLEKHG4, AMDHD2, TSC22D2, CRBN, CC2D2B, ZC3H15, ICAM5, MROH6, PSMB10, SDHA, PDPK1, SEMA4B, ISY1,
DXO, HOMER2, RPL35A, IRF2BP1, C2orf15, TUBGCP5, JMJD1C, DDX56, RBM17, VSIG10, ANKLE2, CENPC, TTF2, TMEM87B, POLDIP3, ECH1, NT5C2, CHKB, IRX5, RAD51AP1, LIPT1, TMEM120B, NPM3, ZNF775, MRPL57,
MATR3, SLC12A2, KLC2, ARFGEF2, HDHD3, SLC3A2, TAS1R3, SIAH1

Transcription factor: CPSF3 (cleavage and polyadenylation specific factor 3)
